Disease: Miyoshi muscular dystrophy 1
Species: Danio rerio
Database: Alliance of Genome Resources disease annotations
Description: A Miyoshi muscular dystrophy that has material basis in mutation in the DYSF gene on chromosome 2p13.
Identifier: DOID:0070199
Synonyms: Miyoshi myopathy 1; MMD1
Parent terms: is a autosomal recessive disease; is a Miyoshi muscular dystrophy
Evidence codes: IEA electronic annotation

Associated genes (1):
- dysf (dysferlin, limb girdle muscular dystrophy 2B (autosomal recessive)): implicated via orthology, IEA based on DYSF (Hsa)
